# sensitive to ferrous iron

Organism: Schizosaccharomyces pombe
Source: PomBase single-locus phenotype annotations

A phenotype observed in the vegetative growth phase of the life cycle in which cells show increased sensitivity to ferrous iron ions. Cells stop growing (and may die) at a concentration of iron ions that allows wild type cells to grow.

Genes whose perturbation gives this phenotype (1):
- ppr2 (PPR repeat-containing protein Ppr2): ppr2delta (deletion, cell growth assay) PMID:35657410

Identifier: FYPO:0008395
Parent terms: is a sensitive to iron
